Organism: Macaca mulatta
Source: Gene Ontology annotations
Aspect: biological process
Evidence codes: IEA electronic annotation

Genes annotated directly (1):
- ZMYND10 (zinc finger MYND-type containing 10): involved in, IEA

GO term: positive regulation of motile cilium assembly
Any process that activates or increases the frequency, rate or extent of motile cilium assembly.
Identifier: GO:1905505
Parent terms: is a positive regulation of cilium assembly; is a regulation of motile cilium assembly
Regulates: positively regulates motile cilium assembly
